Organism: Caenorhabditis elegans
Source: Alliance of Genome Resources disease annotations
Evidence codes: IEA electronic annotation

Associated genes (1):
- best-24 (Bestrophin homolog 24): implicated via orthology, IEA based on BEST1 (Hsa)

Disease: retinitis pigmentosa 50
A retinitis pigmentosa that has material basis in mutation in the BEST1 gene on chromosome 11q13.
Identifier: DOID:0110396
Synonyms: RP50
Parent terms: is a autosomal recessive disease; is a retinitis pigmentosa
